Organism: Mus musculus
Source: Alliance of Genome Resources disease annotations
Evidence codes: IEA electronic annotation

Associated genes (1):
- Sdhb (succinate dehydrogenase complex, subunit B, iron sulfur (Ip)): implicated via orthology, IEA based on SDHB (Hsa)

Disease: pheochromocytoma/paraganglioma syndrome 4
A paraganglioma characterized by the development of neuroendocrine tumors, usually in adulthood that has material_basis_in heterozygous mutation in the SDHB gene, which encodes the iron sulfur subunit of succinate dehydrogenase, on chromosome 1p36.
Identifier: DOID:0061219
Synonyms: carotid body tumors and multiple extraadrenal pheochromocytomas; familial extraadrenal pheochromocytoma; MULTIPLE HEAD AND NECK PARAGANGLIOMAS; Paragangliomas 4; PARAGANGLIOMAS, HEREDITARY EXTRAADRENAL; PGL4
Parent terms: is a Hereditary Paraganglioma-Pheochromocytoma Syndromes
